# mite

Organism: Homo sapiens
Source: Harmonizome dataset GeneRIF Biological Term Annotations
Set type: biological term
Association: gene-biological term associations from literature-supported statements describing functions of genes
Measurement: association by literature curation

Genes (27):
ATF2 TGFB1 TLR2 CTSD MRC1 F2R IFNG F2RL1 CEBPA PLD1 IL10 IL9 DCANP1 CSTA NOS1 P2RY12 TBX21 FGD4 SFTPA1 GATA3 GNAI1 RNASE3 EGFR FCER2 IL13
SFTPD CCL17
